DisGeNET Gene-Phenotype Associations
Organism: Homo sapiens
Source: Harmonizome
Gene-phenotype associations sourced from curated repositories, GWAS catalogues, animal models and the scientific literature

## Subchondral Hematoma
Genes: ACLY, CALCA

## Daytime Somnolence
Genes: APOE, PDSS2

## Hypoargininemia
A decreased concentration of arginine in the blood. (Human Phenotype Ontology, HP_0005961)
Genes: ASL, ASS1, CPS1, PNPO

## Budd-Chiari Syndrome
Genes: F5, JAK2

## Lumbodynia
Genes: CST2, CST3, CST4, MNX1

## Penile Curvature
Genes: IFNA2

## Erythrodysplasia
Genes: DDX41

## Painful Paresthesias
Genes: INS, PMP22

## Metabolic Ketosis
Genes: BTD, HNF4A, MMUT

## Elevated 8-Dehydrocholesterol
Genes: EBP

## Episodic Hemiplegia
Transient episodes of weakness of the arm, leg, and in some cases the face on one side of the body. (Human Phenotype Ontology, HP_0012194)
Genes: ATP1A2, PNKD

## Elevated 7-Dehydrocholesterol
Elevated 7-dehydrocholesterol levels. (Human Phenotype Ontology, HP_0010569)
Genes: DHCR7

## Y-Shaped Metacarpals
Y-shaped metacarpals are the result of a partial fusion of two metacarpal bones, with the two arms of the Y pointing in the distal direction. Y-shaped metacarpals may be seen in combination with polydactyly. (Human Phenotype Ontology, HP_0006042)
Genes: GLI3, HOXD13, NEK1

## Hepatocellular Jaundice
Genes: SLC10A1

## Periprosthetic Osteolysis
Genes: OTUD7A, RGS5, SRCIN1, TBX3

## Nocturnal Cough
Genes: ADRB2

## Hypophosphaturia
Genes: FAM20A, PTH

## Dysbacteriosis
Genes: CD274, IL25, IL6, MYDGF, TNF

## Glutaric Acidemia
An increased concentration of glutaric acid in the blood. (Human Phenotype Ontology, HP_0003530)
Genes: DNAJC19, ETFA, ETFB, ETFDH, GCDH

## Hepatopulmonary Fusion
Genes: MYRF

## Midclavicular Aplasia
Developmental defect resulting in congenital absence of the middle portion of the clavicle. (Human Phenotype Ontology, HP_0006638)
Genes: PORCN

## Jejunoileal Ulceration
Genes: TTC7A

## Analbuminemia
Genes: ALB

## Fluctuating Hepatomegaly
Intermittently increased size of the liver. (Human Phenotype Ontology, HP_0006564)
Genes: MVK

## Chediak-Higashi Syndrome
OMIM mapping confirmed by DO. [SN]. (Human Disease Ontology, DOID_2935)
Genes: LYST

## Infra-Orbital Crease
Skin crease extending from below the inner canthus laterally along the malar process of the maxilla and zygoma. (Human Phenotype Ontology, HP_0100876)
Genes: CNTNAP2, FOXG1, LRP2, NRXN1

## Talocalcaneal Synostosis
Genes: TBX4

## Plantar Telangiectasia
Genes: SOX18

## Hypomethioninemia
A decreased concentration of methionine in the blood. (Human Phenotype Ontology, HP_0003658)
Genes: MMACHC, MMADHC, MTR, MTRR, PRDX1

## Pericardial Lymphangiectasia
Genes: CCBE1, FAT4

